# retinal degeneration

Organism: Mus musculus
Source: Alliance of Genome Resources disease annotations
Evidence codes: IEA electronic annotation; TAS traceable author statement

A retinal disease that is characterized by deterioration of the retina caused by the progressive and eventual death of the cells of the retina.

Associated genes (74):
- Sco1 (SCO1 cytochrome c oxidase assembly protein): implicated via orthology, IEA based on Scox (Dme)
- Cs (citrate synthase): implicated via orthology, IEA based on Cs1 (Dme)
- Plcb4 (phospholipase C, beta 4): implicated via orthology, IEA based on norpA (Dme)
- Crh (corticotropin releasing hormone): marker via orthology, IEA based on Crh (Rno)
- Rab6a (RAB6A, member RAS oncogene family): implicated via orthology, IEA based on Rab6 (Dme)
- Nmnat1 (nicotinamide nucleotide adenylyltransferase 1): implicated, TAS (Nmnat1<tvrm113>) PMID:27207593
- Tfpi2 (tissue factor pathway inhibitor 2): implicated via orthology, IEA based on TFPI2 (Hsa)
- C2 (complement C2): marker via orthology, IEA based on Cfb (Rno)
- Vdac1 (voltage-dependent anion channel 1): implicated via orthology, IEA based on porin (Dme)
- Asns (asparagine synthetase): marker via orthology, IEA based on Asns (Rno)
- Opn4 (opsin 4 (melanopsin)): implicated via orthology, IEA based on ninaE (Dme)
- Card9 (caspase recruitment domain family, member 9): marker via orthology, IEA based on Card9 (Rno)
- Csl (citrate synthase like): implicated via orthology, IEA based on Cs1 (Dme)
- Hdac4 (histone deacetylase 4): implicated via orthology, IEA based on HDAC4 (Hsa)
- Prom1 (prominin 1): implicated via orthology, IEA based on prom (Dme)
- Lck (lck proto-oncogene, Src family tyrosine kinase): marker via orthology, IEA based on Lck (Rno)
- Ndufaf6 (NADH:ubiquinone oxidoreductase complex assembly factor 6): implicated via orthology, IEA based on sicily (Dme)
- Cep290 (centrosomal protein 290): implicated via orthology, IEA based on cep290 (Dre)
- Cfh (complement component factor h): marker via orthology, IEA based on Cfh (Rno)
- Col2a1 (collagen, type II, alpha 1): implicated via orthology, IEA based on COL2A1 (Hsa)
- Dctn2 (dynactin 2): implicated via orthology, IEA based on DCTN2-p50 (Dme)
- Sh3rf1 (SH3 domain containing ring finger 1): marker via orthology, IEA based on Sh3rf1 (Rno)
- Vdac2 (voltage-dependent anion channel 2): implicated via orthology, IEA based on porin (Dme)
- Bard1 (BRCA1 associated RING domain 1): marker via orthology, IEA based on Bard1 (Rno)
- Rab6b (RAB6B, member RAS oncogene family): implicated via orthology, IEA based on Rab6 (Dme)
- Pdha1 (pyruvate dehydrogenase E1 alpha 1): implicated via orthology, IEA based on Pdha1 (Dme)
- Cfhr4 (complement factor H-related 4): marker via orthology, IEA based on Cfh (Rno)
- Rd3 (retinal degeneration 3): implicated via orthology, IEA based on RD3 (Hsa)
- C3 (complement component 3): marker via orthology, IEA based on C3 (Rno)
- Gpx4 (glutathione peroxidase 4): marker via orthology, IEA based on Gpx4 (Rno)
- Acvr1c (activin A receptor, type IC): marker via orthology, IEA based on Acvr1c (Rno)
- Bdnf (brain derived neurotrophic factor): implicated via orthology, IEA based on Bdnf (Rno)
- Bcl2 (B cell leukemia/lymphoma 2): implicated via orthology, IEA based on BCL2 (Hsa) | marker via orthology, IEA based on Bcl2 (Rno)
- Vcan (versican): implicated via orthology, IEA based on VCAN (Hsa)
- Pde6c (phosphodiesterase 6C, cGMP specific, cone, alpha prime): implicated via orthology, IEA based on pde6c (Dre)
- Vdr (vitamin D (1,25-dihydroxyvitamin D3) receptor): marker via orthology, IEA based on Vdr (Rno)
- Vdac3 (voltage-dependent anion channel 3): implicated via orthology, IEA based on porin (Dme)
- Prnp (prion protein): marker via orthology, IEA based on Prnp (Rno)
- Pde6b (phosphodiesterase 6B, cGMP, rod receptor, beta polypeptide): implicated, TAS (Pde6b<rd1>) PMID:33539865
- Nos3 (nitric oxide synthase 3, endothelial cell): implicated via orthology, IEA based on Nos3 (Rno)
- Saxo6 (stabilizer of axonemal microtubules 6): implicated, TAS (Saxo6<m1J>) PMID:18805803
- Sco2 (SCO2 cytochrome c oxidase assembly protein): implicated via orthology, IEA based on Scox (Dme)
- Ift172 (intraflagellar transport 172): implicated, TAS (Ift172<tm1.1Rama>) PMID:29659833
- Tbx5 (T-box 5): marker via orthology, IEA based on Tbx5 (Rno)
- Park7 (Parkinson disease (autosomal recessive, early onset) 7): implicated via orthology, IEA based on park7 (Dre)
- Otx1 (orthodenticle homeobox 1): implicated via orthology, IEA based on oc (Dme)
- Cdkn1a (cyclin dependent kinase inhibitor 1A): marker via orthology, IEA based on Cdkn1a (Rno)
- Pf4 (platelet factor 4): marker via orthology, IEA based on Pf4 (Rno)
- Phlda1 (pleckstrin homology like domain, family A, member 1): marker via orthology, IEA based on Phlda1 (Rno)
- Clu (clusterin): marker via orthology, IEA based on Clu (Rno)
- Lcn2 (lipocalin 2): implicated via orthology, IEA based on Lcn2 (Rno)
- Crygc (crystallin, gamma C): implicated via orthology, IEA based on Crygc (Rno)
- Sox2 (SRY (sex determining region Y)-box 2): marker via orthology, IEA based on Sox2 (Rno)
- Ofd1 (OFD1, centriole and centriolar satellite protein): marker via orthology, IEA based on Ofd1 (Rno)
- Dmd (dystrophin, muscular dystrophy): marker via orthology, IEA based on Dmd (Rno)
- Otx2 (orthodenticle homeobox 2): implicated via orthology, IEA based on oc (Dme)
- rd21: implicated, TAS (rd21)
- Pkd2 (polycystin 2, transient receptor potential cation channel): implicated via orthology, IEA based on PKD2 (Hsa)
- Prph2 (peripherin 2): implicated via orthology, IEA based on PRPH2 (Hsa)
- Ptprc (protein tyrosine phosphatase receptor type C): marker via orthology, IEA based on Ptprc (Rno)
- Hgf (hepatocyte growth factor): implicated via orthology, IEA based on HGF (Hsa)
- Crx (cone-rod homeobox): implicated via orthology, IEA based on CRX (Hsa), oc (Dme)
- Serpinf1 (serine (or cysteine) peptidase inhibitor, clade F, member 1): implicated via orthology, IEA based on SERPINF1 (Hsa)
- Kcnj10 (potassium inwardly-rectifying channel, subfamily J, member 10): marker via orthology, IEA based on Kcnj10 (Rno)
- Acsl3 (acyl-CoA synthetase long-chain family member 3): marker via orthology, IEA based on Acsl3 (Rno)
- Mertk (MER proto-oncogene tyrosine kinase): implicated via orthology, IEA based on Mertk (Rno)
- Ift122 (intraflagellar transport 122): implicated via orthology, IEA based on ift122 (Dre)
- Fscn2 (fascin actin-bundling protein 2): implicated, TAS (Fscn2<em1Fhan>) PMID:30082328
- Bax (BCL2-associated X protein): marker via orthology, IEA based on Bax (Rno)
- Pdha2 (pyruvate dehydrogenase E1 alpha 2): implicated via orthology, IEA based on Pdha1 (Dme)
- Kcnh8 (potassium voltage-gated channel, subfamily H (eag-related), member 8): marker via orthology, IEA based on Kcnh8 (Rno)
- Fcgr1 (Fc receptor, IgG, high affinity I): marker via orthology, IEA based on Fcgr1a (Rno)
- Abca4 (ATP-binding cassette, sub-family A member 4): implicated via orthology, IEA based on ABCA4 (Hsa)
- Inhba (inhibin beta-A): marker via orthology, IEA based on Inhba (Rno)

Further genes annotated to more specific terms (277):
Abhd12, Aco2, Adam9, Adgrv1, Adipor1, Agbl5, Agtpbp1, Ahi1, Ahr, Aifm1, Aipl1, Alms1, Alpk1, Anxa5, Apob, Apoe, Apoh, Arhgef18, Arl2bp, Arl3, Arl6, Arsg, Bad, Bbs2, Bcan,
Best1, Bmp4, C1qtnf5, C9, Ca4, Cacna1f, Cacna2d4, Cacng3, Cat, Cc2d2a, Ccdc66, Ccl12, Ccl2, Ccr2, Cd36, Cd46, Cdh23, Cdh3, Cdhr1, Cdkn1b, Cep250, Cerkl, Cfap20, Cfap410, Cfap418,
Cfb, Cfhr1, Cfhr2, Cfi, Chm, Chml, Chst5, Clcc1, Clec3b, Cln3, Clrn1, Cnga1, Cngb1, Cnnm4, Cntf, Crb1, Crb2, Crp, Cryab, Cryba1, Cst3, Ctnna1, Cwc27, Cx3cr1, Cyp4v3,
D630045J12Rik, Dact2, Ddi2, Dhdds, Dhx38, Dram2, Edn1, Efemp1, Eln, Elovl4, Epg5, Epo, Ercc2, Ercc6, Espn, Esr1, Exosc2, Fam161a, Fas, Fbln5, Fbn2, Fdxr, Fgf2, Fgfr2, Flt1,
Flvcr1, Fsd1l, Gnat2, Grin2b, Gsr, Gstm1, Gstm2, Gstm3, Gstm5, Gstm6, Gstp1, Gstp2, Gstp3, Gstt1, Guca1a, Guca1b, Gucy2e, Hars1, Hars2, Hgsnat, Hif1a, Hk1, Hkdc1, Hmcn1, Hspa8,
Htra1, Idh3a, Idh3b, Idh3g, Ift140, Ift27, Ift43, Igf1, Igf1r, Igfbp2, Il17a, Il6, Impdh1, Impg1, Impg2, Iqcb1, Itm2b, Kcnj13, Kdr, Kif3b, Kiz, Kl, Klc4, Klhl7, Loxl1,
Lrat, Mak, Mapkapk3, Med12, Mfrp, Mfsd8, Mir204, Mir210, Mir23a, Mmp2, Mmp9, mt-Atp6, mt-Nd4, Mt2, Mthfr, Myo7a, Nek2, Nfe2l2, Ngf, Nphp1, Nphp4, Nqo1, Nr2e3, Nrl, Pcare,
Pcdh15, Pcyt1a, Pde6a, Pde6g, Pdgfb, Pdgfrb, Pdzd7, Pigt, Pitpnm3, Pnpla6, Pnpla7, Poc1b, Poc5, Pomgnt1, Pon1, Ppargc1a, Ppp2r3c, Prcd, Prdm13, Prpf3, Prpf31, Prpf4, Prpf6, Prpf8, Prps1,
Prps1l1, Prps1l3, Prps2, Pten, Rab28, Rbp3, Rbp4, Rcbtb1, rd22, rd24, Rdh11, Rdh5, Rdh8, Reep6, Rgr, Rho, Rims2, Rlbp1, Rom1, Rp1, Rp1l1, Rp2, Rp9, Rpe65, Rpgr,
Rpgrip1, Rpgrip1l, Rs1, Sag, Samd7, Sdccag8, Sema4a, Serpine1, Serping1, Sirt1, Slc4a7, Slc6a6, Slc7a14, Snrnp200, Sod1, Sod2, Spata7, Srsf10, Stx3, Tbc1d32, Tead1, Tfam, Timp1, Timp2, Timp3,
Tlcd3b, Tlr2, Tlr3, Tlr4, Tmem216, Tmem67, Topors, Tra2b, Trnt1, Ttc8, Ttll5, Tub, Tulp1, Tyr, Ubap1l, Unc119, Ush1c, Ush1g, Ush2a, Vegfa, Vldlr, Vwa8, Wdr19, Whrn, Zfp408,
Zfp513, Zfyve26

Identifier: DOID:8466
Synonyms: degeneration of retina; retina degeneration; retinal degenerations
Parent terms: is a retinal disease; is a eye degenerative disease
Child terms with annotated genes: Bietti crystalline corneoretinal dystrophy (1); infantile cerebellar-retinal degeneration (1); late-onset retinal degeneration (1); Senior-Loken syndrome 7 (1); Zeitz-Han retinal dystrophy (1); enhanced S-cone syndrome (2); hereditary spastic paraplegia 15 (1); Joubert syndrome 4 (3); Sveinsson chorioretinal atrophy (1); pigmented paravenous chorioretinal atrophy (1); snowflake vitreoretinal degeneration (1); retinitis pigmentosa (163); retinal drusen (3); macular degeneration (109); retinoschisis (3); fundus dystrophy (208); Choroideremia (2)
